# inositol-1,4-bisphosphate 1-phosphatase activity

Organism: Arabidopsis thaliana
Source: Gene Ontology annotations
Aspect: molecular function
Evidence codes: EXP inferred from experiment; IDA direct assay; IEA electronic annotation; ISS sequence or structural similarity

Catalysis of the reaction: 1D-myo-inositol 1,4-bisphosphate + H2O = 1D-myo-inositol 4-phosphate + phosphate.

Genes annotated directly (4):
- AT5G09290 (Inositol monophosphatase family protein): enables, IEA; ISS
- AT5G63990 (Inositol monophosphatase family protein): enables, IEA; ISS
- SAL1 (SAL1 phosphatase-like protein): enables, IDA PMID:8721754; IEA
- SAL2 (Inositol monophosphatase family protein): enables, EXP PMID:10205895; IEA

Identifier: GO:0004441
Parent terms: is a inositol bisphosphate phosphatase activity
